Organism: Homo sapiens
Source: DSigDB
Evidence: approved drug, PubChem bioassay activity

Targets (13):
- CYP2D6 (cytochrome P450 family 2 subfamily D member 6 (gene/pseudogene)): IC50 0.8 uM
- HPSE (heparanase)
- SLC6A2 (solute carrier family 6 member 2): IC50 3.354 uM
- CYP2C19 (cytochrome P450 family 2 subfamily C member 19)
- SLC6A3 (solute carrier family 6 member 3): IC50 1.607 uM
- SIGMAR1 (sigma receptor chaperone 1): IC50 1.815 uM
- ADRA1D (adrenoceptor alpha 1D): IC50 0.521 uM
- ADRB1 (adrenoceptor beta 1): IC50 0.01 uM
- CYP1A2 (cytochrome P450 family 1 subfamily A member 2)
- ADRB2 (adrenoceptor beta 2): IC50 0.016 uM
- CYP3A4 (cytochrome P450 family 3 subfamily A member 4)
- CYP2C9 (cytochrome P450 family 2 subfamily C member 9)
- HTR2B (5-hydroxytryptamine receptor 2B): IC50 3.037 uM

Compound: labetalol
